IRF6 human tf ARCHS4 coexpression
Homo sapiens, Enrichr library ARCHS4 TFs Coexp

Set type: genes whose expression correlates most with the named gene across public RNA-seq samples
Resource: http://amp.pharm.mssm.edu/archs4

Genes (299):
A2ML1, ABCA12, ADAM15, ADGRF4, AHNAK2, AJUBA, ALOX12B, ALOXE3, ALS2CL, ANXA8, ANXA8L1, AP1M2, AQP3, AREG, ARHGEF16, ARHGEF28, ARHGEF34P, ARHGEF35, ARHGEF37, ARHGEF5, ARSI, ARTN, ATP2C2, B3GNT3, B4GALNT3,
BAIAP2, BAIAP2L1, BNC1, C1orf116, C22orf23, C6orf132, CALML3, CAPN1, CAPNS2, CARD18, CAST, CBLC, CD9, CDC42BPG, CDC50B, CDCP1, CDH1, CDH3, CDS1, CDSN, CELSR1, CEP170B, CERS3, CKMT1A, CKMT1B,
CLCA2, CLDN1, CLDN4, CLDN7, CLTB, CNOT12, COL17A1, COL7A1, CRB3, CRCT1, CRYBG1, CRYBG2, CSTA, CTC-518B2.8, CTNND1, CWH43, DDR1, DEFB103A, DEFB103B, DEFB4A, DMKN, DSC2, DSC3, DSG2, DSG3,
DSP, DUOX1, DUOXA1, DUSP7, EFNB1, EHF, ELF3, ELMO3, EPB41L4B, EPN3, EPPK1, EPS8L1, EPS8L2, ESRP1, ESRP2, EVPL, EZR, F11R, FAM110C, FAT2, FBLIM1, FERMT1, FGFBP1, FHIP1A, FLNB,
FOXN1, FSTL3, FUT3, FXYD3, FZD6, GALNT3, GIPC1, GJB2, GJB3, GJB4, GJB5, GJB6, GPR87, GRHL1, GRHL2, GRHL3, HAS3, HEPHL1, HES2, HR, IFFO2, IGFL3, IL20RB, IL36G, IL36RN,
INAVA, ITGA2, ITGA3, ITGA6, ITGB4, ITGB6, ITPKC, ITPR3, IVL, JAG2, JUP, KCTD11, KIAA1671, KLF5, KLK10, KLK5, KLK7, KLK8, KPRP, KRT1, KRT14, KRT16, KRT16P3, KRT19, KRT23,
KRT5, KRT6A, KRT6B, KRT6C, KRT75, KRTDAP, LAD1, LAMA3, LAMB3, LAMC2, LCE1A, LCE1B, LCE1C, LCE2B, LCE2C, LCE2D, LCE3D, LCE3E, LCE6A, LGALS7, LGALS7B, LIMA1, LIPK, LIPM, LPAR3,
LRP11, LSR, LY6D, LYPD3, MAL2, MDFI, MICALL1, MISP, MMP10, MPZL2, MST1R, MYH14, MYO1B, MYO1D, MYO5B, NDRG1, NECTIN1, NECTIN4, NET1, NHSL3, NIBAN2, NLRP10, OVOL1, PCDH1, PERP,
PGLYRP3, PGLYRP4, PI3, PKP1, PKP3, PLA2G2F, PLCH2, PLEK2, PNLIPRP3, POF1B, PPL, PPP1R13L, PROM2, PRR15, PRSS22, PRSS8, PTGFRN, PTHLH, PTPRF, PTPRK, RAB25, RAET1G, RAET1L, RAPGEFL1, RARG,
RHCG, RHOD, RHOV, RIPK4, RNASE7, RNF39, S100A11, S100A14, S100A16, S100A2, S100A7, SACK1B, SACK1G, SACK1H, SBSN, SCEL, SCNN1A, SDC1, SDC4, SDCBP2, SDR16C5, SDR9C7, SEC14L2, SEMA3F, SERINC2,
SERPINB13, SERPINB3, SERPINB4, SERPINB5, SFN, SH2D5, SH3RF2, SLC10A6, SLC20A2, SLC44A4, SLK, SLPI, SNX33, SOWAHB, SOX15, SPINT1, SPINT2, SPRR1A, SPRR1B, SPRR2A, SPRR2B, SPRR2D, SPRR2E, SPRR2F, SPRR2G,
SSH3, ST14, ST6GALNAC2, STK24, SULT2B1, TACSTD2, TGM1, TINAGL1, TJP2, TJP3, TMBIM1, TMEM40, TMEM54, TMEM79, TNFRSF21, TNS4, TP63, TRIM29, TSPAN1, WFDC12, WFDC5, XKRX, ZNF185, ZNF750
